# cell-substrate junction

Organism: Drosophila melanogaster
Source: Gene Ontology annotations
Aspect: cellular component
Evidence codes: IBA biological aspect of ancestor; IDA direct assay; IMP mutant phenotype

A cell junction that forms a connection between a cell and the extracellular matrix.

Genes annotated directly (4):
- Fit1 (Fermitin 1): is active in, IBA
- Fit2 (Fermitin 2): is active in, IBA
- slow (slowdown): located in, IMP PMID:20110313
- wech (wech): located in, IDA PMID:18327251

Further genes annotated to more specific terms (39):
Lasp, mew, Vinc, Git, if, Pak, Zyx, Pldn, mys, ckn, Pax, aux, Zasp52, kon, parvin, Kank, Lrt, PVRAP, Tsp, shot, Actn, LRR, stck, rhea, Cortactin,
Itgbn, Egfrap, Liprin-alpha, Lar, ena, kug, p130CAS, chas, scb, by, Ilk, Fak, Abl, LanB1

Identifier: GO:0030055
Synonyms: cell-matrix junction
Parent terms: is a anchoring junction
Child terms with annotated genes: focal adhesion (32); muscle tendon junction (11)
